Organism: Rattus norvegicus
Source: Rat Genome Database disease ontology annotations
Evidence codes: ISO sequence orthology

Genes annotated directly (1):
- Zpr1 (ZPR1 zinc finger): ISO from OMIM; ISO from ClinVar PMID:25741868

Disease: GROWTH RESTRICTION, HYPOPLASTIC KIDNEYS, ALOPECIA, AND DISTINCTIVE FACIES
This is a disease characterized by microcephaly, congenital alopecia, distinctive craniofacial features, severe congenital sensorineural hearing loss, global developmental delay, hydrocephalus, hypoplastic kidneys with renal insufficiency, genital hypoplasia, and early mortality.
Identifier: DOID:9005701
Synonyms: GKAF
Parent terms: is a Facies; is a Growth Disorders; is a alopecia
